# CSNK1G2 (casein kinase 1 gamma 2)

Organism: Homo sapiens
Source: KEA3, ARCHS4.coexp library
Content: genes co-expressed with the kinase across public RNA-seq samples

Co-expressed genes (300):
TMEM259, RPS6KA1, CENPB, MLLT1, DCAF15, LMNB2, KHSRP, CEACAM3, DUS1L, HLA-B, DGKQ, PPP1R9B, MINK1, TNK2, ANAPC2, ACIN1, ARHGAP4, WDR81, ZNF865, ENGASE, RASGRP2, KMT2B, RARA, GRK6, XPO6,
NBEAL2, ULK1, INO80E, GNAI2, CABIN1, CLCN7, CORO1A, CSK, GIGYF1, MAPK8IP3, ATG16L2, PPP6R1, ARRB2, UBTF, STK10, MYO1F, PKD1P1, LDB1, PHRF1, BAG6, STRN4, EEF2, ELF4, SEPTIN9, SCRIB,
ABHD17A, SIPA1, ABTB1, KDM5C, NDOR1, TCF3, FBXL19, STK11, TYK2, TRAF7, FBRS, PHOSPHO1, MTA1, MOGS, PIK3CD, PRKCSH, HLA-A, ZNF787, RAB5C, SF3A1, CHPF2, TNRC18, RXRA, ITGB2, LENG8,
EML3, PBX2, ARHGAP45, FGR, RAB35, ISY1-RAB43, PPP1R18, MAPKAPK2, DVL1, CCAR2, LMF2, TGFB1, PRKACA, WDTC1, FMNL1, GPSM3, AP2A1, RPS6KA4, PHC2, NADK, SLC6A6, GIT1, TAOK2, PRR12, PXN,
MBOAT7, DHX34, ARHGAP30, CLASRP, SPI1, SF3A2, SUN2, SBNO2, GRK2, ZYX, ATP2A3, TEPSIN, SMG5, STAT5B, SDF4, PGAP6, KLF16, MED15, VARS1, ABCA7, TELO2, EFHD2, HNRNPL, ERF, RAVER1,
SH3BP1, CAPN15, SHKBP1, PLEKHM2, ZNF646, MAP3K3, ARFGAP1, UBALD1, HCK, FAM78A, RGS14, CSF2RB, MIB2, REPIN1, SBF1, TMC6, CARMIL2, ZMIZ2, XAB2, LIMD2, NEURL4, FRAT1, MAP3K11, USF2, SNRNP70,
ADGRE5, KLF2, FLII, CTDSP1, GRINA, GNB2, DENND4B, INTS1, IMPDH1, ZDHHC18, PNPLA6, CTDNEP1, SMAP2, MLLT6, MARK2, CCDC88B, WAS, TLE5, CLUH, RNF44, SZRD1, SECTM1, MTA2, UNC13D, ARHGEF2,
PLCG1, PACS1, SH3BP5L, ATP13A1, LASP1, EHBP1L1, PCNX3, SLC12A9, GSK3A, GAK, RANGAP1, DAZAP1, SRRM2, VASP, NCF1, HDAC7, ZNF316, H1-10, SYMPK, AKT1, ICAM3, ARHGEF1, MKNK2, MXD4, CARM1,
FLOT2, CNN2, CYBA, ADAM8, NELFB, FBXW5, TKT, MAZ, MAP2K2, SCAF1, ARAP3, RAB43, STAT6, AKNA, FCN1, PITPNM1, ZC3H7B, PRRC2A, ZNF598, ATXN2L, AP5B1, SART1, ARHGAP9, DGKZ, NOP9,
MYH9, NCF1C, POLRMT, MMP25, FBRSL1, LFNG, OGFR, GLT1D1, GLYR1, REXO1, HDAC10, ATXN7L3, TTC7A, USP19, CPSF1, FAM157A, TFE3, PLCB2, IRF2BP1, KLF13, GMIP, ARHGEF18, TNFRSF10C, NACC1, RPL28,
DNM2, CHD3, PPP1R12C, HIRA, HNRNPUL1, FGD3, NCLN, APOBR, TRIM28, HLA-C, TLN1, RIN3, DNAJC5, DOK3, LSP1, MYO9B, UPF1, U2AF2, LRCH4, R3HDM4, TRABD, ZDHHC8, ARAP1, FAM193B, KIAA2013,
CTDP1, RAPGEF1, FAM53B, SKI, APH1A, STK40, FRAT2, SF1, GATAD2A, NFAM1, RNF166, PARP10, TCIRG1, SAP25, MED25, DGCR2, PKN1, MAP7D1, SETD1B, INPPL1, CXCR1, LRP10, NOP53, BTBD2, ZBTB7B
